Organism: Homo sapiens
Source: miEAA, miRTarBase mature

microRNAs (9):
hsa-miR-190a-3p, hsa-miR-7852-3p, hsa-miR-3668, hsa-miR-4732-5p, hsa-miR-6083, hsa-miR-1277-5p, hsa-miR-5011-5p, hsa-miR-6832-5p, hsa-miR-1-3p

microRNA set: PRIMA1
